Organism: Mus musculus
Source: Mouse Genome Informatics, Mammalian Phenotype annotations of single-gene genotypes

Genes whose perturbation gives this phenotype (10):
- Elovl3 (ELOVL fatty acid elongase 3): Elovl3<tm1Jaco>/Elovl3<tm1Jaco> PMID:14581464
- Gk5 (glycerol kinase 5): Gk5<m1Btlr>/Gk5<m1Btlr> PMID:28607088
- Cidea (cell death-inducing DNA fragmentation factor, alpha subunit-like effector A): Cidea<tm1Pli>/Cidea<tm1Pli> PMID:24636991
- Krt10 (keratin 10): Krt10<tm2Tmm>/Krt10<tm2Tmm> PMID:15679119
- Mc5r (melanocortin 5 receptor): Mc5r<tm1Cone>/Mc5r<tm1Cone> PMID:9413988
- Fa2h (fatty acid 2-hydroxylase): Fa2h<tm1Meck>/Fa2h<tm1Meck> PMID:21628453
- Mpzl3 (myelin protein zero-like 3): Mpzl3<ruf>/Mpzl3<ruf> PMID:11381623
- Acer1 (alkaline ceramidase 1): Acer1<tm1(KOMP)Vlcg>/Acer1<tm1(KOMP)Vlcg> PMID:29056331
- Scd1 (stearoyl-Coenzyme A desaturase 1): Scd1<flk>/Scd1<flk> PMID:16040962
- Cers4 (ceramide synthase 4): Cers4<tm1.1Kwi>/Cers4<tm1.1Kwi> PMID:24738593

Phenotype: abnormal sebaceous lipid secretion
abnormal function of the sebaceous gland resulting in changes to the lipid profile secreted onto the hair and skin
Identifier: MP:0002992
Parent terms: is a abnormal sebaceous gland physiology
